Organism: Homo sapiens
Source: Human Phenotype Ontology gene annotations

Genes with this phenotype in their diseases (1):
- ARSB (arylsulfatase B): mucopolysaccharidosis type 6 (OMIM:253200)

Phenotype: Anterior wedging of L1
An abnormality of the shape of the lumbar vertebra L1 such that it is wedge-shaped (narrow towards the front).
Identifier: HP:0008432
Parent terms: is a Vertebral wedging
